10Z-Hymenialdisine
Homo sapiens, DSigDB

Evidence: PubChem bioassay activity

Targets (7):
- CLK3 (CDC like kinase 3)
- CSNK1G1 (casein kinase 1 gamma 1)
- CSNK1G2 (casein kinase 1 gamma 2)
- GEM (GTP binding protein overexpressed in skeletal muscle)
- ITPKC (inositol-trisphosphate 3-kinase C)
- MAP3K5 (mitogen-activated protein kinase kinase kinase 5)
- PIM2 (Pim-2 proto-oncogene, serine/threonine kinase)
